Organism: Homo sapiens
Source: Harmonizome dataset COMPARTMENTS Text-mining Protein Localization Evidence Scores
Set type: cellular component
Association: protein-cellular component associations from automated text-mining of biomedical literature
Measurement: association by text-mining

Genes (481):
VPS4A, CHMP4A, TSG101, CHMP4B, CHMP6, CHMP3, VPS28, VPS36, CHMP5, CHMP2B, VPS25, HGS, CHMP2A, VPS4B, VTA1, STAM, CHMP1A, EEA1, SNF8, CHMP4C, VPS37A, USP8, VPS37C, STAM2, VPS8,
TF, TOM1, NEDD4, VPS35, STAMBP, VPS37B, VPS29, ARF6, TOM1L1, SNX1, TOM1L2, TFRC, EGFR, DNAH8, LAMTOR4, PIK3C3, UBAP1, RABEP1, TICAM1, MITD1, CAPN7, SNX2, CEP55, SNX16, CHMP7,
AHRR, NPC1, LMTK2, PHF20, PTPN23, LAMP1, WWP1, EHD1, ANXA7, USE1, LAMTOR5, EFNA5, NEDD4L, SPAST, RABEP2, ARF1, EPS15, STARD3NL, EGOT, IGF2R, SERPINE2, VPS18, TOLLIP, ACAP1, RAB11FIP1,
VPS26B, CBL, APPL1, MRAS, RAB35, ACAP2, SLC11A2, BROX, VPS45, MTOR, NSF, LAMTOR2, DTX3L, APLF, VPS39, IFITM3, CC2D1B, TSPAN9, RNF13, RAB15, AP5Z1, VPS16, VAMP3, WASHC5, B3GNT3,
ANXA2, ANKFY1, NPC2, VPS41, SCAMP3, RNF11, DENND1A, S100A10, MON1B, TLR3, ARL13A, HAS1, AP4S1, REPS2, ALS2, TGFBRAP1, ARRDC4, FGD6, M6PR, PLPP6, ERVW-1, CYP2U1, RRAGC, ATP6V1G1, APPL2,
CC2D1A, GLA, RNF126, VPS26A, LRSAM1, AP1AR, PRKN, SNX3, TBC1D14, NOTCH1, ATP12A, ATP4A, STX7, ARRDC1, RAB11FIP4, CD63, FURIN, WASHC1, PLEKHB2, VTI1B, LAMTOR3, ALS2CL, CD81, RHEB, PI3,
UBD, SNX12, SNAP29, PLEKHF2, CLCN3, CDKN2A, F11R, STX4, RILP, DDHD2, LDLR, SEH1L, TGOLN2, STX8, CD164, AP4M1, PLEK, CXCR4, AP4B1, SGK3, RAB25, RAB5A, ATP7B, SNX27, NDFIP2,
MGAT4A, RAB34, TBC1D5, LAMTOR1, AP1G2, LAMP2, IFITM2, RHPN2, STX12, ISG15, CLEC16A, CPD, SNAP23, FUT3, OCIAD1, SLC11A1, OSBP, YKT6, HSP90AA1, MTMR4, STX6, PTDSS2, ZFYVE16, SNX31, GGA3,
VAMP8, CTSD, INPP4B, MGRN1, CPLX2, SLC15A3, VPS11, WASH7P, AMPH, MON2, WASH6P, RAB8A, DDHD1, FUZ, SH3GL2, TMEM106B, RIGI, RNF41, MCOLN1, BLOC1S1, PXK, PIKFYVE, ARF3, CD4, WDR83,
IRF3, SLC9B2, SNX15, SNX8, AGAP3, SORT1, TBC1D10A, ZFYVE9, VAMP2, ITGA2, CYTH1, ATP11A, TRAPPC10, RUFY1, MRC1, IRGM, SBF2, STARD3, MNT, FIGN, RNF115, ITSN2, BLOC1S3, BST2, ELL,
MIB2, TLR9, HLA-B, NDFIP1, ZC3H12D, STEAP3, IFITM1, ANGPTL7, ANXA8, NRAS, COPE, OPTN, SEC14L2, ATP7A, RTN2, HRAS, ANKRD27, MFSD8, NSG1, ZFYVE26, RRAGB, NIPA1, BLOC1S5, UBE4B, KIF16B,
ABCB6, FA2H, GJC2, KATNA1, PGRMC1, F8A1, F8A2, VIPR2, NLE1, KIF13A, CCP110, REEP1, EVI5, SRC, PI4K2A, CALCOCO2, NISCH, RIN1, SH3KBP1, CDC16, RAB1B, GYPC, PPIA, PDCD6IP, EHD4,
SLC36A1, USF2, TLR8, RBMS2, CD274, GPR143, PLIN3, AP1G1, PLD1, MADD, NAPG, NANP, ITGB5, ISG20, SEC13, SPRY2, SPRY1, RALGDS, FLCN, ABCA3, HAX1, FGD1, RPTOR, SLC38A2, TFEB,
DDIT4, PRDX2, PDXK, MYLIP, RAB5B, NPC1L1, MAP2K1, MON1A, CELSR3, STAU1, PIGR, RAB1A, RAB28, MTMR2, TNIK, STXBP3, BNIP3, ERAP2, STK11, WWP2, SLC15A4, SCAMP1, FLT3, AXIN1, SYT3,
SLC9A9, CD207, PIK3R4, WTIP, RAB21, LMBRD1, MAP4K2, DHRS2, SLC9A6, F2, POU2F3, ACVR1B, PRKD3, RIPK2, VPS54, DRD3, SH2D3A, CLINT1, VPS72, ARPC2, STAB1, ULK1, PSMB10, MYO5B, FOLR2,
CYBB, ST8SIA2, ARAF, EPCAM, CD2AP, GRIP1, TTPA, MUC16, SNAPIN, FOLR1, ITCH, BLOC1S6, GGA2, ENPP2, TRIM37, VASN, TBP, SERPIND1, ARRB1, CCR4, NOD1, NEXN, ATP6V0A1, HAND1, IL4R,
NPLOC4, TPM3, TPPP, RAB11B, PARP1, RAD23B, CD1D, FLOT1, IQGAP1, SPART, CALR, KDR, SCAMP2, GIPC1, GGA1, RAB43, UBE2D2, CDKN2B, MC1R, HNF4A, UBE2N, VDAC1, NOD2, SYT1, RGPD3,
STAB2, SEPTIN6, ZHX2, RLBP1, PFN4, CSN1S1, EPHB1, YIPF1, SAA1, PFN2, PCSK9, ATG5, RUVBL2, MUC4, PFN1, ELANE, ANXA1, CIITA, DAB2, HM13, CXCL12, CXCR1, MGAT5, RDX, GRB2,
TRPC6, MSN, RANBP2, TAP1, GFER, MMD, ATG7, DVL2, SCARB2, EIF4EBP1, EZR, MAPRE1, MGAM, TFPI, STX11, LCT, STAT3, PARD6A, CXCR2, MAG, SEPTIN7, COL18A1, CSF2RA, TBK1, NPHS1,
TLR10, PTPN1, VPS33B, KCNN4, ROCK1P1, TLR7

Gene list: endosomal part
Any constituent part of an endosome, a membrane-bounded organelle to which materials ingested by endocytosis are delivered. (Gene Ontology, GO_0044440)
